Organism: Homo sapiens
Source: SynGO

Annotated genes (2):
- CHRNA7 (cholinergic receptor nicotinic alpha 7 subunit): PMID 11588172 (intacttissue, em, antibody)
- CLSTN1 (calsyntenin 1): PMID 11161476 (intacttissue, em, antibody)

Synaptic term: integral component of spine apparatus membrane
GO term: GO:0099065
